Structure: neurosecretory neuron
Species: Drosophila melanogaster
Database: Alliance of Genome Resources curated wild-type expression
Description: Any neuron (FBbt:00005106) that is capable of some hormone secretion (GO:0046879).
Identifier: FBbt:00005130
Synonyms: neurosecretory cell; NSN
Parent terms: is a neuron
Child terms with annotated genes: Pdf neuron (42); endocrine neuron (24); Dh44 neuron (21); Ilp7 neuron (7); Capability neuron (8); CNMamide neuron (1); allatostatin A neuron (8); allatostatin C neuron (24); CCHamide-1 neuron (9); CCHamide-2 neuron (1); Dh31 neuron (13); ITP neuron (16); sNPF neuron (105); corazonin neuron (4); adult neurosecretory neuron (187); larval neurosecretory neuron (128); CCAP neuron (7); neurosecretory cell of brain (174); Ms neuron (4); tachykinin neuron (8); Leucokinin neuron (20); GPA2/GPB5 neuron (2)

Genes expressed here (7):
- Arc1 (Activity-regulated cytoskeleton associated protein 1): (adult stage, immunohistochemistry) PMID:17707655
- Crz (Corazonin): (third instar larval stage, immunohistochemistry) PMID:18803813; (adult stage, immunohistochemistry) PMID:18803813
- dimm (dimmed): (embryonic stage 17, immunohistochemistry) PMID:15748845; (third instar larval stage, in situ reporter) PMID:9405303
- drd (drop dead): (adult stage, RNA in situ) PMID:12914675
- Ilp2 (Insulin-like peptide 2): (third instar larval stage, in situ reporter) PMID:14505573; (third instar larval stage, in situ reporter); 1 more
- l(2)Mai179: (adult stage, in situ reporter) PMID:18803813
- Phm (Peptidylglycine-alpha-hydroxylating monooxygenase): (first instar larval stage, immunohistochemistry) PMID:15748845

Further genes annotated to more specific terms (273):
Rab35, Rab1, SIFa, DIP-theta, Fas2, vri, SLC22A, Shaw, gsb-n, Met, Or85f, Ptth, sick, upd1, Fer1, Dop1R1, svp, Slob, Gfrl, pdm3, nemy, RabX1, ftz, mael, FMRFa,
Sur, Mpc1, cry, Dh44, Clk, Ilp5, Rab39, CCHa1-R, AstC, tank, Wdr82, DAT, PICK1, ap, Dad, Rab14, dnc, CCHa1, sNPF-R, Dsk, ppk25, Mi-2, futsch, lola, abd-A,
tap, Or85e, Nak, Rab18, Rab4, tll, CG13204, ATP7, zfh2, dome, slgA, Gpb5, Trpgamma, ey, CG13248, sNPF, sli, for, mrt, lncRNA:CR43857, mGluR, goe, Rab8, Atx2, dve,
CNMaR, Abd-B, CCAP, Oamb, Orco, l(1)sc, robo1, neur, dpr3, 5-HT1A, kuk, spdo, dbr, RabX4, Kdm2, CNMa, mir-let7, Rab26, Ms, CenB1A, cno, rn, CG9184, Ilp7, DIP-delta,
gsb, ChAT, TfAP-2, VGlut, pav, Tdc2, ac, dpr11, TrpA1, lncRNA:let7C, bun, Or82a, Ubx, Srrm1, Or46a, oc, Rab11, cas, Nlg4, eya, Or71a, Gpa2, en, E2f1, CkIIalpha,
Or43a, Hey, pdm2, cyc, wor, gce, Rab2, Or49a, Ilp3, Rab23, Mip, Ilp1, svr, wake, fkh, odd, Rab6, l(2)02321, Or47b, qsm, amon, dsx, Eip93F, Or67d, Idua,
Pal2, nab, Hr51, Eip75B, elav, Mad, Pdfr, dysc, Xbp1, Burs, per, hth, RapGAP1, scb, kn, Capa, nerfin-1, nub, Or65b, Src64B, Nplp1, TkR86C, Rab32, Lkr, CycE,
Ten-m, zfh1, acj6, ATP8B, AstC-R2, Tk, Mef2, Or33c, Ten-a, unpg, Pburs, HGTX, NPF, spri, Pura, CCHa2, NLaz, Rab5, pita, IP3K2, Rab7, CG5854, dpr2, sqz, VGAT,
Rab9, sca, ctrip, Tab2, Rab3, Tbh, Gad1, Acat2, Lk6, pros, Rh7, Rdl, dac, amos, Or85d, Pdp1, Or65a, hkb, ringer, Sik2, Bx, brp, DAAM, dpr10, Or22b,
GABA-B-R2, dpr9, CG1275, Lgr3, aus, ITP, Arf6, Or22a, Rab30, nmo, HisCl1, ref(2)P, tim, CCHa2-R, DIP-eta, Pdf, fru, CG7785, Or65c, Actbeta, Lk, Sulf1, AstA, sug, eg,
NetB, Rab10, AstA-R1, hb, RabX6, dpr8, bero, ppk23, Gr28b, Rab19, Traf4, Ugt36A1, Or56a, Mob2, cwo, Rgk1, run, klu, crc, Or42a, Vsx1, Pal1, Eh
